# neurodegenerative disease

Organism: Drosophila melanogaster
Source: Alliance of Genome Resources disease annotations
Further genes annotated only to more specific terms: 1237
Evidence codes: IEA electronic annotation

A central nervous system disease that results in the progressive deterioration of function or structure of neurons.

Associated genes (147):
- Afg3l2 (AFG3 like matrix AAA peptidase subunit 2): implicated, CEA (P{GD3606}unspecified) PMID:33075064; CEA (P{KK101663}unspecified) PMID:33075064; CEA (Afg3l2<del>) PMID:33075064
- AIMP1 (aaRS-interacting multifunctional protein 1): marker via orthology, IEA based on Aimp1 (Rno)
- Appl (beta amyloid protein precursor-like): implicated via orthology, IEA based on APP (Hsa) | marker via orthology, IEA based on Aplp2 (Rno)
- Atat (alpha-tubulin acetylase): implicated via orthology, IEA based on mec-17 (Cel)
- Atg7 (Autophagy-related 7): marker via orthology, IEA based on Atg7 (Rno)
- AttC (Attacin-C): implicated, CEA (P{UAS-AttC.U}unspecified) PMID:23613578
- Atx-1 (Ataxin 1): implicated via orthology, IEA based on ATXN1 (Hsa)
- Atxn7 (Ataxin 7): implicated, CEA (P{KK110634}unspecified) PMID:24493646; CEA (P{UAS-Atxn7.RNAi}unspecified) PMID:24493646; CEA (P{SUPor-P}Atxn7<KG02020>) PMID:24493646
- brat (brain tumor): implicated, CEA (Df(2L)ED1272|brat<chs>) PMID:30126833; CEA (brat<chs>) PMID:30126833; CEA (brat<chs>) PMID:37009222; 1 more
- Bsn: implicated, CEA (P{UAS-rBsn.S}unspecified) PMID:31011226
- Cat (Catalase): marker via orthology, IEA based on Cat (Rno)
- CatB (Catalase B): marker via orthology, IEA based on Cat (Rno)
- caz (cabeza): implicated via orthology, IEA based on EWSR1 (Hsa), FUS (Hsa)
- Ccs (Copper chaperone for superoxide dismutase): implicated via orthology, IEA based on CCS1 (Sce)
- Cdk5alpha (Cdk5 activator-like protein): implicated, CEA (Cdk5α<20C>) PMID:39292114; CEA (Cdk5α<20C>|Df(2L)p35-C2) PMID:39292114
- Cep89 (Centrosomal protein 89kDa): implicated, CEA (P{KK103260}unspecified) PMID:23575228
- CG10444 (uncharacterized protein): implicated via orthology, IEA based on SLC5A6 (Hsa)
- CG12547 (uncharacterized protein): implicated via orthology, IEA based on NHLRC2 (Hsa)
- CG14411 (uncharacterized protein): implicated via orthology, IEA based on mtm-10 (Cel)
- CG17931 (uncharacterized protein): implicated via orthology, IEA based on YDL085C-A (Sce)
- CG32590 (uncharacterized protein): implicated via orthology, IEA based on borcs8 (Dre)
- CG32669 (uncharacterized protein): implicated via orthology, IEA based on SLC5A6 (Hsa)
- CG3740 (uncharacterized protein): implicated, CEA (P{GD4780}unspecified|P{KK103637}unspecified) PMID:24586779
- CG46280 (uncharacterized protein): implicated, CEA (Trabd<6>) PMID:38843396; CEA (Trabd<4>) PMID:38843396; CEA (P{TKO.GS04430}unspecified) PMID:38843396; 1 more
- CG4704 (uncharacterized protein): implicated via orthology, IEA based on micu-1 (Cel)
- CG4975 (uncharacterized protein): implicated via orthology, IEA based on ATXN10 (Hsa)
- CG5001 (uncharacterized protein): implicated via orthology, IEA based on DNAJB1 (Hsa)
- cocoon (cocoon): implicated via orthology, IEA based on TARDBP (Hsa)
- Cph (Chronophage): implicated, CEA (P{UASp-CTG.240}Cph<CTG-240.4>) PMID:18213375
- cry (cryptochrome): implicated, CEA (P{Dp110-CAAX}unspecified|P{UAS-cry.E}unspecified) PMID:35216153; CEA (P{UAS-cry.E}unspecified|P{UAS-Myc.U}unspecified) PMID:35216153
- dco (discs overgrown): implicated via orthology, IEA based on HRR25 (Sce)
- Def (Defensin): implicated, CEA (P{UAS-Def.U}unspecified) PMID:23613578
- Dhc64C (Dynein heavy chain 64C): implicated, CEA (P{TRiP.HMS01587}unspecified) PMID:26598558
- DnaJ-1 (DnaJ-like-1): implicated, CEC (P{UAS-Zzzz\CAG.127Q}unspecified|P{UAS-DNaJ-1.Kb}unspecified) PMID:24091676 | implicated via orthology, IEA based on DNAJB1 (Hsa)
- dnr1 (defense repressor 1): implicated, CEA (Df(2R)X58-12|P{}dnr1<2-133>) PMID:23613578; CEA (P{}dnr1<2-133>) PMID:23613578; CEA (P{wHy}dnr1<DG29507>|Df(2R)X58-12) PMID:23613578
- DPCoAC (Dephosphocoenzyme A carrier): implicated via orthology, IEA based on SLC25A42 (Hsa)
- Dro (Drosocin): implicated, CEA (P{UAS-Dro.U}unspecified) PMID:23613578
- drpr (draper): implicated, CEA (drpr<Δ5>) PMID:37854687
- Drs (Drosomycin): implicated, CEA (P{UAS-Drs.U}unspecified) PMID:23613578
- dsh (dishevelled): implicated, CEA (P{UAS-dsh.Q108}unspecified) PMID:14978262
- Eaat1 (Excitatory amino acid transporter 1): implicated, CEA (P{UAS-Eaat1.RNAi}unspecified) PMID:15062101
- Eaat2 (Excitatory amino acid transporter 2): implicated via orthology, IEA based on glt-3 (Cel)
- eEFSec (eukaryotic translation elongation factor, selenocysteine-specific): implicated, CEA (P{TRiP.JF01654}unspecified) PMID:39753114; CEA (P{TRiP.GL01178}unspecified) PMID:39753114
- eggroll (eggroll): implicated, CEA (eggroll<1>) PMID:9382801; CEA (eggroll<1>) PMID:26597171
- elgi (early girl): implicated, CEA (P{UAS-elgi.T}unspecified) PMID:22086177
- ema (endosomal maturation defective): implicated via orthology, IEA based on Clec16a (Mmu)
- Fer3HCH (Ferritin 3 heavy chain homologue): implicated via orthology, IEA based on FTL (Hsa)
- FIG4 (FIG4 phosphoinositide 5-phosphatase): implicated, CEA (P{KK102943}unspecified) PMID:29742619; CEA (P{KK102943}unspecified) PMID:33850086; CEC (P{UAS-FIG4.RNAi.U}unspecified) PMID:30165075; 3 more
- ft (fat): implicated, CEA (ft<8>) PMID:21278706
- fus (fusilli): implicated via orthology, IEA based on sym-2 (Cel)
- Gga (Golgi-localized, gamma-adaptin ear containing, ARF binding protein): implicated, CEA (P{UAS-Gga.RNAi.1}unspecified) PMID:21923734
- GluRIA (Glutamate receptor IA): implicated via orthology, IEA based on glr-1 (Cel)
- GluRIB (Glutamate receptor IB): implicated via orthology, IEA based on glr-1 (Cel)
- Gos28 (Golgi SNARE, 28 kDa): implicated, CEA (Gos28<1>) PMID:25261468
- Got2 (Glutamate oxaloacetate transaminase 2): marker via orthology, IEA based on Got2 (Rno)
- hpo (hippo): implicated, CEA (hpo<BF33>) PMID:21278706
- Hrb98DE (Heterogeneous nuclear ribonucleoprotein at 98DE): implicated, CEA (P{TRiP.JF01249}unspecified) PMID:24492607
- Hsf (Heat shock factor): implicated via orthology, IEA based on hsf-1 (Cel)
- Hsp110 (Heat shock protein 110): implicated, CEC (P{UAS-Zzzz\CAG.127Q}unspecified|P{UAS-Hsp110.K}unspecified) PMID:24091676 | implicated via orthology, IEA based on HSPA4L (Hsa)
- Hsp22 (Heat shock protein 22): implicated via orthology, IEA based on hsp-16.1 (Cel)
- Hsp23 (Heat shock protein 23): implicated via orthology, IEA based on hsp-16.1 (Cel)
- htt (huntingtin): implicated, CEA (P{UAS-htt.RNAi}unspecified) PMID:14527431; CEA (P{UAS-htt.RNAi}unspecified) PMID:18718937 | implicated via orthology, IEA based on HTT (Hsa)
- ifc (infertile crescent): implicated, CEA (ifc<KO>) PMID:33852856; CEA (ifc<KO>) PMID:28507162
- iPLA2-VIA (calcium-independent phospholipase A2 VIA): implicated, CEA (P{TRiP.HMS01544}unspecified) PMID:34506510; CEA (P{EPgy2}iPLA2-VIA<EY05103>) PMID:26001724; CEA (iPLA2-VIA<Δ23>) PMID:34506510; 3 more
- Irp-1A (Iron regulatory protein 1A): implicated via orthology, IEA based on IREB2 (Hsa)
- Irp-1B (Iron regulatory protein 1B): implicated via orthology, IEA based on IREB2 (Hsa)
- Khc (Kinesin heavy chain): implicated, CEA (Df(2R)Jp6|Khc<74>) PMID:22714410; CEA (Df(2R)Jp7|Khc<74>) PMID:22714410; CEA (Khc<6>) PMID:22714410; 5 more
- Letm1 (Leucine zipper and EF-hand containing transmembrane protein 1): implicated via orthology, IEA based on LETM1 (Hsa)
- lky (leaky): implicated via orthology, IEA based on mec-17 (Cel)
- mAcon1 (Mitochondrial aconitase 1): implicated via orthology, IEA based on ACO1 (Sce)
- mAcon2 (Mitochondrial aconitase 2): implicated via orthology, IEA based on ACO1 (Sce)
- Manf (Mesencephalic astrocyte-derived neurotrophic factor): implicated, CEA (Manf<Δ96>) PMID:19164766
- Mef2 (Myocyte enhancer factor 2): implicated, CEA (P{GD5039}unspecified|P{UAS-rCUG.term99}unspecified) PMID:21518731
- MetRS-m (Methionyl-tRNA synthetase, mitochondrial): implicated, CEA (MetRS-m<HV>|MetRS-m<FB>) PMID:22448145; CEA (PBac{PB}MetRS-m<c00449>) PMID:22448145
- MICU1 (Mitochondrial calcium uptake 1): implicated via orthology, IEA based on micu-1 (Cel)
- milt (milton): implicated, CEA (P{UAS-milt.RNAi.U}unspecified) PMID:22425156; CEA (P{TRiP.HMC02365}unspecified) PMID:26598558
- mir-1000 (mir-1000 stem loop): implicated, CEA (TI{GAL4}mir-1000<KO2-GAL4>|TI{TI}mir-1000<KO2>) PMID:25643297; CEC (TI{TI}mir-1000<KO1>) PMID:25643297; CEA (Df(3R)Exel6203|TI{TI}mir-1000<KO1>) PMID:25643297; 2 more
- mir-bft (bereft): implicated, CEA (mir-bft<24>|TI{GAL4}mir-bft<Δ263a-G4>) PMID:28564598; CEA (TI{GAL4}mir-bft<Δ263a-G4>|TI{TI}mir-bft<Δ263a>) PMID:28564598; CEA (Df(2L)BSC323|TI{TI}mir-bft<Δ263a>) PMID:28564598
- Miro (Mitochondrial Rho): implicated, CEA (P{UAS-Miro.G}unspecified) PMID:26598558; CEA (Miro<B682>) PMID:26598558
- mod(mdg4) (modifier of mdg4): implicated, CEA (P{GD16547}unspecified|P{UAS-rCUG.term99}unspecified) PMID:21518731
- Myc (Myc): implicated, CEA (P{UAS-cry.E}unspecified|P{UAS-Myc.U}unspecified) PMID:35216153
- N (Notch): implicated, CEA (P{UAS-N.intra.GS}unspecified) PMID:30126833
- Nazo (nazo): implicated, CEA (P{GD4780}unspecified|P{KK103637}unspecified) PMID:24586779
- Nep1 (Neprilysin 1): implicated via orthology, IEA based on MME (Hsa)
- Nep2 (Neprilysin 2): implicated via orthology, IEA based on MME (Hsa)
- Nep4 (Neprilysin 4): implicated via orthology, IEA based on MME (Hsa)
- Nmdar1 (NMDA receptor 1): implicated via orthology, IEA based on nmr-1 (Cel)
- Nmnat (Nicotinamide mononucleotide adenylyltransferase): implicated, CEA (P{TRiP.JF03337}unspecified) PMID:22425156
- Npl4 (Nuclear protein localization 4): implicated, CEA (P{KK102533}unspecified) PMID:29037990
- Nrd1 (Nardilysin): implicated, CEA (Nrd1<R540X>) PMID:28017472; CEA (Nrd1<K134X>) PMID:28017472; CEA (Nrd1<Q376X>) PMID:28017472; 1 more
- Nup50 (Nucleoporin 50kD): implicated, CEA (P{KK108150}unspecified) PMID:36670122
- par-1 (par-1): implicated, CEA (P{UAS-par-1.S}unspecified) PMID:15006350; CEA (P{UAS-par-1.U}unspecified) PMID:30185553; CEC (P{UAS-APP.695.T}unspecified|P{UAS-par-1.MYC}unspecified) PMID:17234589; 1 more
- Pi3K92E (Phosphatidylinositol 3-kinase 92E): implicated, CEA (P{Dp110-CAAX}unspecified|P{UAS-cry.E}unspecified) PMID:35216153
- Pkc53E (Protein C kinase 53E): implicated via orthology, IEA based on pkc-2 (Cel)
- porin (porin): implicated, CEA (P{TRiP.JF03251}unspecified) PMID:27881168; CEA (P{KK107645}unspecified) PMID:27881168
- Ppcs (Phosphopantothenoylcysteine synthetase): implicated, CEA (Ppcs<33>|P{lacW}Ppcs<1>) PMID:18407920
- ppk26 (pickpocket 26): implicated via orthology, IEA based on deg-1 (Cel), mec-4 (Cel)
- ppk28 (pickpocket 28): implicated via orthology, IEA based on mec-4 (Cel)
- Prosalpha5 (Proteasome alpha5 subunit): implicated, CEA (P{TRiP.HMS00095}unspecified) PMID:32715147
- Prosalpha7 (Proteasome alpha7 subunit): implicated, CEA (P{TRiP.HMS00068}unspecified) PMID:32715147
- Prosbeta5 (Proteasome beta5 subunit): implicated, CEA (P{TRiP.HMS00119}unspecified) PMID:32715147
- Prosbeta6 (Proteasome beta6 subunit): implicated, CEA (P{TRiP.HMS00110}unspecified) PMID:32715147
- Psn (Presenilin): implicated, CEC (P{UAS-Psn.+14}unspecified) PMID:17704509
- ptc (patched): implicated, CEA (P{GawB}ptc<559.1>|Df(2R)Np3) PMID:19635474; CEA (P{GawB}ptc<559.1>) PMID:19635474; CEA (ptc<hdl>) PMID:19635474
- Pvr (PDGF- and VEGF-receptor related): implicated via orthology, IEA based on CSF1R (Hsa)
- Rel (Relish): implicated, CEA (P{UAS-Rel.D}unspecified) PMID:23502677
- Rho1 (Rho1): implicated, CEA (P{UAS-Rho1.V14}unspecified) PMID:22970217
- rpk (ripped pocket): implicated via orthology, IEA based on deg-1 (Cel), mec-4 (Cel)
- Rpn1 (Regulatory particle non-ATPase 1): implicated, CEA (P{TRiP.HMS01337}unspecified) PMID:32715147
- Rpn7 (Regulatory particle non-ATPase 7): implicated, CEA (P{TRiP.HMS00096}unspecified) PMID:32715147
- Rpn8 (Regulatory particle non-ATPase 8): implicated, CEA (P{TRiP.JF01140}unspecified) PMID:32715147
- Rpt2 (Regulatory particle triple-A ATPase 2): implicated, CEA (P{TRiP.HMS00104}unspecified) PMID:32715147
- Rpt3 (Regulatory particle triple-A ATPase 3): implicated, CEA (P{TRiP.HMS01265}unspecified) PMID:32715147
- Sarm (Sterile alpha and Armadillo motif): implicated, CEA (P{UAS-Sarm.O}unspecified) PMID:22678360; CEA (P{Sarm.+tOa}unspecified) PMID:22678360
- Scox (Synthesis of cytochrome c oxidase): implicated, CEA (P{GD898}unspecified) PMID:25057436
- SdhA (Succinate dehydrogenase, subunit A (flavoprotein)): implicated via orthology, IEA based on SDH1 (Sce)
- Septin4 (Septin 4): implicated, CEA (P{UAS-Septin4.cMa}unspecified) PMID:18028112
- sgg (shaggy): implicated, CEA (P{UAS-sgg.B}unspecified|P{UAS-rAUUCU.65}unspecified) PMID:21518731; CEA (P{UAS-sgg.B}unspecified|P{UAS-CAG.term93}unspecified) PMID:21518731
- Shawn (shawn): implicated, CEA (Shawn<2>) PMID:26865615; CEA (Shawn<1>) PMID:26865615
- SkpA (SKP1-related A): implicated, CEA (P{TRiP.HMS00791}unspecified) PMID:32739834
- sky (skywalker): implicated, CEA (sky<2>) PMID:25422373
- slbo (slow border cells): marker via orthology, IEA based on Cebpb (Rno)
- SNF4Agamma (SNF4/AMP-activated protein kinase gamma subunit): implicated, CEA (P{lacW}SNF4Aγ<loe>) PMID:12456644; CEA (P{lacW}SNF4Aγ<loe>) PMID:22970217
- sni (sniffer): implicated, CEA (P{lacW}sni<1>) PMID:22227001
- spongecake (spongecake): implicated, CEA (spongecake<1>) PMID:9382801
- st (scarlet): implicated, CEA (P{KK107213}unspecified) PMID:30154211; CEA (st<M1>) PMID:30154211; CEA (412{}st<1>|Df(3L)ED4606) PMID:30154211; 4 more
- sws (swiss cheese): implicated, CEA (sws<5>) PMID:26671664; CEA (sws<1>) PMID:31233884; CEA (P{TRiP.HMJ23229}unspecified) PMID:34361042; 5 more
- Synd (Syndapin): implicated via orthology, IEA based on sdpn-1 (Cel)
- tau (tau): implicated, CEA (P{GD8682}unspecified) PMID:24909306 | implicated via orthology, IEA based on MAPT (Hsa)
- Tbp (TATA binding protein): implicated, CEA (Tbp<sI10>) PMID:25104854
- TBPH (TAR DNA-binding protein-43 homolog): implicated, CEA (TBPH<Δ23>) PMID:19379745; CEA (TBPH<Δ23>|P{GD6943}unspecified) PMID:24492607; CEA (TBPH<Δ142>) PMID:19379745; 4 more | implicated via orthology, IEA based on TARDBP (Hsa)
- tefu (telomere fusion): implicated, CEC (tefu<atm-8>) PMID:23502677
- TER94 (Transitional endoplasmic reticulum 94): implicated, CEA (P{UAS-TER94.R152H}unspecified) PMID:20519548; CEA (P{UAS-TER94.A229E}unspecified) PMID:20519548; CEC (P{UAS-TER94.R152H}unspecified) PMID:20519548
- Tom40 (Translocase of outer membrane 40): implicated, CEA (P{GD5210}unspecified) PMID:29909722; CEA (P{TRiP.JF02030}unspecified) PMID:29909722
- Tpi (Triose phosphate isomerase): implicated, CEA (Tpi<sgk-1>) PMID:16980388
- trp (transient receptor potential): implicated, CEA (trp<P365>) PMID:27054334; CEA (trp<1>) PMID:10632594; CEA (trp<P365>) PMID:10632594
- Trpml (Transient receptor potential cation channel, mucolipin): implicated, CEA (Df(3L)Exel6135|Trpml<1>) PMID:19041749; CEA (Df(3L)ED228|Trpml<1>) PMID:19041749
- Tsp74F (Tetraspanin 74F): implicated via orthology, IEA based on tsp-17 (Cel)
- Ubqn (Ubiquilin): implicated, CEA (P{UAS-Ubqn.G}unspecified) PMID:17947293; CEA (P{KK100857}unspecified) PMID:29936333 | implicated via orthology, IEA based on UBQLN1 (Hsa)
- Ubr1 (Ubr1 ubiquitin ligase): implicated via orthology, IEA based on UBR1 (Sce)
- Ufd1 (Ubiquitin fusion-degradation 1-like): implicated, CEA (P{KK108134}unspecified) PMID:29037990
- vap (vacuolar peduncle): implicated, CEA (vap<2>) PMID:24816559
- Vap33 (VAMP-associated protein 33kDa): implicated, CEA (P{UAS-Vap-33-1.P}unspecified) PMID:24326187; CEA (P{UAS-Vap33.V260I}unspecified) PMID:24326187
- VGlut (Vesicular glutamate transporter): implicated, CEA (P{UAS-VGlut1.D}unspecified) PMID:20951206; CEA (P{UAS-VGlut1.D}unspecified) PMID:29337309
- wts (warts): implicated, CEA (wts<x1>) PMID:21278706
- yki (yorkie): implicated, CEA (P{UAS-yki}unspecified) PMID:21278706; CEA (P{UAS-yki.S111A.S168A.S250A.V5}unspecified) PMID:21278706
- yps (ypsilon schachtel): implicated via orthology, IEA based on cey-2 (Cel), cey-3 (Cel)

Shown not to apply (1):
- VGlut : not implicated, CEA (P{UAS-VGlut1.B44.GFP}unspecified) PMID:20951206

Identifier: DOID:1289
Synonyms: central nervous system degenerative diseases; degenerative disease; Degenerative Neurologic Disease; degenerative neurologic diseases; Degenerative Neurologic Disorder; degenerative neurologic disorders
Parent terms: is a central nervous system disease; is a nervous system disease
Child terms with annotated genes: synucleinopathy (237); hereditary ataxia (132); pontocerebellar hypoplasia (23); stress-induced childhood-onset neurodegeneration with variable ataxia and seizures (1); early-childhood-onset neurodegeneration with retinitis pigmentosa, sensorineural hearing loss, and demyelinating peripheral neuropathy (1); X-linked female-restricted neurodegenerative disorder with Parkinsonism and cognitive impairment (1); PEHO syndrome (1); neuronal intranuclear inclusion disease (1); neurodevelopmental disorder with regression, abnormal movements, loss of speech, and seizures (1); neurodegeneration with ataxia, dystonia, and gaze palsy, childhood-onset (1); agenesis of the corpus callosum with peripheral neuropathy (1); Huntington's disease-like 2 (1); neurodegeneration with brain iron accumulation (15); secondary Parkinson disease (1); olivopontocerebellar atrophy (6); motor neuron disease (150); demyelinating disease (124); multiple system atrophy (14); prion disease (24); tauopathy (374); Nervous System Heredodegenerative Disorders (657); Nervous System Paraneoplastic Syndromes (21); TDP-43 Proteinopathies (114); primary cerebellar degeneration (148); eye degenerative disease (267)
